Curated gene-disease associations, DisGeNET
Organism: Homo sapiens

SHORT-RIB THORACIC DYSPLASIA 15 WITH POLYDACTYLY: DYNC2LI1
SHORT-RIB THORACIC DYSPLASIA 16 WITH OR WITHOUT POLYDACTYLY: IFT52
SHORT-RIB THORACIC DYSPLASIA 17 WITH OR WITHOUT POLYDACTYLY: TCTEX1D2
SHORT-RIB THORACIC DYSPLASIA 18 WITH POLYDACTYLY: IFT43
SHORT-RIB THORACIC DYSPLASIA 19 WITH OR WITHOUT POLYDACTYLY: IFT81
SHORT-RIB THORACIC DYSPLASIA 20 WITH POLYDACTYLY: INTU
SHORT-RIB THORACIC DYSPLASIA 4 WITH OR WITHOUT POLYDACTYLY: TTC21B
SHORT-RIB THORACIC DYSPLASIA 5 WITH OR WITHOUT POLYDACTYLY: WDR19
SHORT-RIB THORACIC DYSPLASIA 7 WITH OR WITHOUT POLYDACTYLY: WDR35
SHORT-RIB THORACIC DYSPLASIA 7/20 WITH POLYDACTYLY, DIGENIC: WDR35
SHORT-RIB THORACIC DYSPLASIA 8 WITH OR WITHOUT POLYDACTYLY: WDR60
SHWACHMAN-DIAMOND SYNDROME 1: SBDS
SHWACHMAN-DIAMOND SYNDROME 2: EFL1
SICK SINUS SYNDROME 1, AUTOSOMAL RECESSIVE: SCN5A
SICK SINUS SYNDROME 3, SUSCEPTIBILITY TO: MYH6
SIDEROBLASTIC ANEMIA WITH B-CELL IMMUNODEFICIENCY, PERIODIC FEVERS, AND DEVELOPMENTAL DELAY: TRNT1
SIFRIM-HITZ-WEISS SYNDROME: CHD4
SIMPSON-GOLABI-BEHMEL SYNDROME, TYPE 1: GPC3, GPC4, RETSAT
SIMPSON-GOLABI-BEHMEL SYNDROME, TYPE 2 (disorder): OFD1
SINGLETON-MERTEN SYNDROME 1: IFIH1, DDX58
SINGLETON-MERTEN SYNDROME 2: DDX58
SINOATRIAL NODE DYSFUNCTION AND DEAFNESS: CACNA1D
SKIN CREASES, CONGENITAL SYMMETRIC CIRCUMFERENTIAL, 1: TUBB
SKIN CREASES, CONGENITAL SYMMETRIC CIRCUMFERENTIAL, 2: MAPRE2
SKIN/HAIR/EYE PIGMENTATION, VARIATION IN, 1: OCA2
SKIN/HAIR/EYE PIGMENTATION, VARIATION IN, 3 (disorder): TYR
SKIN/HAIR/EYE PIGMENTATION, VARIATION IN, 5 (disorder): SLC45A2
SKRABAN-DEARDORFF SYNDROME: WDR26
SMALL PATELLA SYNDROME: TBX4
SMITH-KINGSMORE SYNDROME: MTOR
SMITH-MCCORT DYSPLASIA: DYM, RAB33B
SMITH-MCCORT DYSPLASIA 1: DYM
SMITH-MCCORT DYSPLASIA 2: RAB33B
SNIJDERS BLOK-CAMPEAU SYNDROME: CHD3
SODIUM SERUM LEVEL QUANTITATIVE TRAIT LOCUS 1: TRPV4
SOLITARY MEDIAN MAXILLARY CENTRAL INCISOR: SHH
SOTOS SYNDROME 1: NSD1
SPASTIC ATAXIA 4, AUTOSOMAL RECESSIVE: MTPAP
SPASTIC ATAXIA 5, AUTOSOMAL RECESSIVE: AFG3L2
SPASTIC ATAXIA 8, AUTOSOMAL RECESSIVE, WITH HYPOMYELINATING LEUKODYSTROPHY: NKX6-2
